epinephrine biosynthetic process
Mus musculus, Gene Ontology annotations

The chemical reactions and pathways resulting in the formation of epinephrine, a hormone produced by the medulla of the adrenal glands that increases heart activity, improves the power and prolongs the action of muscles, and increases the rate and depth of breathing. It is synthesized by the methylation of norepinephrine.

Identifier: GO:0042418
Synonyms: adrenaline biosynthesis; adrenaline biosynthetic process; epinephrine anabolism; epinephrine biosynthesis; epinephrine formation; epinephrine synthesis
Parent terms: is a epinephrine metabolic process; is a catecholamine biosynthetic process
Aspect: biological process
Evidence codes: IBA biological aspect of ancestor; IEA electronic annotation; ISO sequence orthology

Genes annotated directly (2):
- Th (tyrosine hydroxylase): involved in, IBA; IEA; ISO
- Pnmt (phenylethanolamine-N-methyltransferase): involved in, IEA; ISO
